Sm-like protein family complex
Aspergillus nidulans FGSC A4, Gene Ontology annotations

A protein complex containing members of the Like-Sm family of proteins, which includes both the Sm proteins and the Lsm proteins, and which generally form hexameric or heptameric ring structures which bind to RNA. While some of these ring complexes may form independently of RNA, many only form in association with their target RNA. In addition to Lsm-family proteins, many of these complexes contain additional protein members. Members of this family of complexes include the snRNPs which comprise the majority of the spliceosome. Others are involved in the 5' to 3' degradation pathways of mRNAs in the cytoplasm and of unspliced transcripts in the nucleus, as well as other diverse roles.

Identifier: GO:0120114
Parent terms: is a protein-containing complex
Child terms with annotated genes: small nuclear ribonucleoprotein complex (51); SMN complex (1); pICln-Sm protein complex (5); SMN-Sm protein complex (4); Lsm2-8 complex (4); Lsm1-7-Pat1 complex (6)
Aspect: cellular component
Evidence codes: IEA electronic annotation

Genes annotated directly (3):
- ANIA_10719 (U4/U6-U5 snRNP complex subunit LSM6): part of, IEA
- LSM3: part of, IEA
- ANIA_10966 (small nuclear ribonucleoprotein F): part of, IEA

Further genes annotated to more specific terms (50):
AN1951, ANIA_00109, ANIA_00328, ANIA_00632, ANIA_00714, ANIA_00727, ANIA_00767, ANIA_01188, ANIA_01249, ANIA_01260, ANIA_01319, ANIA_01408, ANIA_01468, ANIA_01495, ANIA_01507, ANIA_01635, ANIA_01776, ANIA_01802, ANIA_01992, ANIA_02007, ANIA_02105, ANIA_02420, ANIA_02848, ANIA_04090, ANIA_04665,
ANIA_04760, ANIA_05098, ANIA_05530, ANIA_05779, ANIA_06501, ANIA_06681, ANIA_06735, ANIA_06903, ANIA_07290, ANIA_07447, ANIA_08015, ANIA_08857, ANIA_09085, ANIA_09481, ANIA_10194, ANIA_10257, ANIA_10561, ANIA_10574, ANIA_10758, ANIA_10963, lea1, LSM4, LSM5, prp8, rse1
